Organism: Homo sapiens
Source: miEAA, NPInter mature

microRNAs (3):
hsa-miR-186-3p, hsa-miR-374a-3p, hsa-miR-374b-3p

microRNA set: ERO1L
